Organism: Mus musculus
Source: miEAA, miRTarBase mature

microRNAs (1):
mmu-let-7b-5p

microRNA set: Zfp354b
